Organism: Rattus norvegicus
Source: Reactome, Enrichment Map gene sets
Note: members projected from human orthologs

Genes (40):
Adcy1 Adcy2 Adcy3 Adcy4 Adcy5 Adcy6 Adcy7 Adcy8 Adcy9 Gabbr1 Gabbr2 Gnai1 Gnai2 Gnai3 Gnal Gnat3 Gnb1 Gnb2 Gnb3 Gnb4 Gnb5 Gng10-ps1 Gng11 Gng12 Gng3
Gng4 Gng5 Gng7 Gng8 Gngt1 Kcnj10 Kcnj12 Kcnj15 Kcnj16 Kcnj2 Kcnj3 Kcnj4 Kcnj5 Kcnj6 Kcnj9

Pathway: GABA B receptor activation
Identifier: R-RNO-977444.1
